# congenital glutamine deficiency

Organism: Saccharomyces cerevisiae S288C
Source: Alliance of Genome Resources disease annotations
Evidence codes: IEA electronic annotation

An amino acid metabolic disorder characterized by onset at birth of encephalopathy, lack of normal development, seizures, and hypotonia associated with variable brain abnormalities that has material basis in homozygous mutation in the GLUL gene on chromosome 1q25.3.

Associated genes (1):
- GLN1 (glutamate--ammonia ligase): implicated via orthology, IEA based on GLUL (Hsa)

Identifier: DOID:0070544
Synonyms: CONGENITAL BRAIN DYSGENESIS DUE TO GLUTAMINE SYNTHETASE DEFICIENCY; GLND; Glutamine synthase deficiency, congenital systemic; Glutamine synthetase deficiency, congenital systemic
Parent terms: is a autosomal recessive disease; is a amino acid metabolic disorder
